microRNA set: regulation of lymphocyte migration (GO:2000401)
Species: Mus musculus
Database: miEAA, GO Annotations indirect mature

microRNAs (14):
mmu-miR-124-3p mmu-miR-25-3p mmu-miR-32-5p mmu-miR-363-3p mmu-miR-367-3p mmu-miR-450b-5p mmu-miR-466d-5p mmu-miR-466i-5p mmu-miR-466k mmu-miR-466l-5p mmu-miR-669h-5p mmu-miR-682 mmu-miR-92a-3p mmu-miR-92b-3p
